Gene list: Pantothenate kinase-associated neurodegeneration
Species: Homo sapiens
Database: Enrichr library Rare Diseases AutoRIF Gene Lists
Set type: genes associated with a disease
Resource: https://amp.pharm.mssm.edu/geneshot/

Genes (84):
- AGA (aspartylglucosaminidase)
- ALB (albumin)
- APOE (apolipoprotein E)
- APP (amyloid beta precursor protein)
- ATP13A2 (ATPase cation transporting 13A2)
- BID (BH3 interacting domain death agonist)
- C19orf12 (chromosome 19 open reading frame 12)
- C5 (complement C5)
- CA1 (carbonic anhydrase 1)
- CAD (carbamoyl-phosphate synthetase 2, aspartate transcarbamylase, and dihydroorotase)
- CCS (copper chaperone for superoxide dismutase)
- CD46 (CD46 molecule)
- CIT (citron rho-interacting serine/threonine kinase)
- COASY (Coenzyme A synthase)
- DCAF17 (DDB1 and CUL4 associated factor 17)
- DLAT (dihydrolipoamide S-acetyltransferase)
- ECD (ecdysoneless cell cycle regulator)
- EPM2A (EPM2A glucan phosphatase, laforin)
- ERG (ETS transcription factor ERG)
- FA2H (fatty acid 2-hydroxylase)
- FBL (fibrillarin rRNA 2'-O-methyltransferase)
- FBXO7 (F-box protein 7)
- FES (FES proto-oncogene, tyrosine kinase)
- FH (fumarate hydratase)
- FOXN4 (forkhead box N4)
- FTL (ferritin light chain)
- FTMT (ferritin mitochondrial)
- G6PD (glucose-6-phosphate dehydrogenase)
- GALE (UDP-galactose-4-epimerase)
- GAN (gigaxonin)
- GDNF (glial cell derived neurotrophic factor)
- GFAP (glial fibrillary acidic protein)
- GFRA4 (GDNF family receptor alpha 4)
- GPI (glucose-6-phosphate isomerase)
- HAMP (hepcidin antimicrobial peptide)
- HFE (homeostatic iron regulator)
- HNRNPA2B1 (heterogeneous nuclear ribonucleoprotein A2/B1)
- HP (haptoglobin)
- HTT (huntingtin)
- JPH3 (junctophilin 3)
- LYN (LYN proto-oncogene, Src family tyrosine kinase)
- MAK (male germ cell associated kinase)
- MARCO (macrophage receptor with collagenous structure)
- MSC (musculin)
- NAPA (NSF attachment protein alpha)
- NEUROG1 (neurogenin 1)
- NUDT19 (nudix hydrolase 19)
- NUDT7 (nudix hydrolase 7)
- OMD (osteomodulin)
- ORAI1 (ORAI calcium release-activated calcium modulator 1)
- PALM (paralemmin)
- PANK1 (pantothenate kinase 1)
- PANK2 (pantothenate kinase 2)
- PANK3 (pantothenate kinase 3)
- PANK4 (pantothenate kinase 4 (inactive))
- PGD (phosphogluconate dehydrogenase)
- PI16 (peptidase inhibitor 16)
- PIGA (phosphatidylinositol glycan anchor biosynthesis class A)
- PINK1 (PTEN induced kinase 1)
- PLA2G6 (phospholipase A2 group VI)
- POLI (DNA polymerase iota)
- POR (cytochrome p450 oxidoreductase)
- PRKN (parkin RBR E3 ubiquitin protein ligase)
- PTS (6-pyruvoyltetrahydropterin synthase)
- RET (ret proto-oncogene)
- RPE (ribulose-5-phosphate-3-epimerase)
- SLC4A1 (solute carrier family 4 member 1 (Diego blood group))
- SLC6A3 (solute carrier family 6 member 3)
- SNCA (synuclein alpha)
- SOD1 (superoxide dismutase 1)
- SOD2 (superoxide dismutase 2)
- SOX10 (SRY-box transcription factor 10)
- SPG11 (SPG11 vesicle trafficking associated, spatacsin)
- SPG7 (SPG7 matrix AAA peptidase subunit, paraplegin)
- STOM (stomatin)
- STRADA (STE20 related adaptor alpha)
- TECPR2 (tectonin beta-propeller repeat containing 2)
- TG (thyroglobulin)
- THAP1 (THAP domain containing 1)
- UST (uronyl 2-sulfotransferase)
- VPS13A (vacuolar protein sorting 13 homolog A)
- WDR45 (WD repeat domain 45)
- WNT1 (Wnt family member 1)
- XK (X-linked Kx blood group antigen, Kell and VPS13A binding protein)
